Organism: Homo sapiens
Source: DSigDB
Evidence: PubChem bioassay activity

Targets (2):
- ESR1 (estrogen receptor 1): Potency 30.5133 uM; Potency 43.465 uM; Ratio Potency (uM) 56.8833 uM
- MBNL1 (muscleblind like splicing regulator 1): Potency 19.9526 uM

Compound: azelaic acid
